microRNA set: positive regulation of anterior head development (GO:2000744)
Species: Homo sapiens
Database: miEAA, GO Annotations indirect mature

microRNAs (4):
hsa-miR-552-5p, hsa-miR-141-3p, hsa-miR-200a-3p, hsa-miR-302c-5p
